Compound: PD232869
Species: Homo sapiens
Database: Probes & Drugs

Targets (4):
- GLA (galactosidase alpha): biochemical pActivity 5.75
- LMNA (lamin A/C): biochemical pActivity 5.7
- GAA (alpha glucosidase): biochemical pActivity 4.25
- KDM4E (lysine demethylase 4E): biochemical pActivity 4.4
